Organism: Schizosaccharomyces pombe
Source: PomBase single-locus phenotype annotations

Genes whose perturbation gives this phenotype (1):
- tit1 (tRNA isopentenyltransferase): tit1delta (deletion, Other) PMID:40829803

Phenotype: abnormal tRNA modification at postion A37
A cellular process phenotype observed in the vegetative growth phase of the life cycle in which tRNA modification at position A37 is abnormal.
Identifier: FYPO:0008450
Parent terms: is a abnormal tRNA modification
